# positive regulation of double-strand break repair via nonhomologous end joining (GO:2001034)

Organism: Homo sapiens
Source: miEAA, GO Annotations indirect mature

microRNAs (167):
hsa-miR-100-5p, hsa-miR-101-5p, hsa-miR-103a-3p, hsa-miR-106a-5p, hsa-miR-106b-3p, hsa-miR-106b-5p, hsa-miR-10a-5p, hsa-miR-10b-5p, hsa-miR-1229-3p, hsa-miR-124-3p, hsa-miR-1264, hsa-miR-1273h-5p, hsa-miR-1277-5p, hsa-miR-128-3p, hsa-miR-129-5p, hsa-miR-130b-3p, hsa-miR-132-3p, hsa-miR-133a-5p, hsa-miR-138-5p, hsa-miR-149-3p, hsa-miR-149-5p, hsa-miR-155-5p, hsa-miR-15a-5p, hsa-miR-15b-5p, hsa-miR-16-5p,
hsa-miR-17-5p, hsa-miR-181a-5p, hsa-miR-183-5p, hsa-miR-186-5p, hsa-miR-187-3p, hsa-miR-187-5p, hsa-miR-18a-5p, hsa-miR-190a-3p, hsa-miR-192-5p, hsa-miR-195-5p, hsa-miR-19b-3p, hsa-miR-203a-3p, hsa-miR-20a-5p, hsa-miR-20b-5p, hsa-miR-21-3p, hsa-miR-210-3p, hsa-miR-215-5p, hsa-miR-218-5p, hsa-miR-221-3p, hsa-miR-222-3p, hsa-miR-222-5p, hsa-miR-223-3p, hsa-miR-24-3p, hsa-miR-26b-5p, hsa-miR-27a-3p,
hsa-miR-29a-3p, hsa-miR-29c-3p, hsa-miR-30a-5p, hsa-miR-30b-3p, hsa-miR-30b-5p, hsa-miR-30c-1-3p, hsa-miR-30c-2-3p, hsa-miR-30c-5p, hsa-miR-30d-5p, hsa-miR-30e-5p, hsa-miR-3184-3p, hsa-miR-32-5p, hsa-miR-320a-3p, hsa-miR-320b, hsa-miR-320c, hsa-miR-320d, hsa-miR-329-3p, hsa-miR-342-5p, hsa-miR-3609, hsa-miR-362-3p, hsa-miR-3689a-3p, hsa-miR-3689b-3p, hsa-miR-3689c, hsa-miR-3925-5p, hsa-miR-3929,
hsa-miR-3941, hsa-miR-421, hsa-miR-424-5p, hsa-miR-4269, hsa-miR-4284, hsa-miR-4429, hsa-miR-4478, hsa-miR-4490, hsa-miR-450a-5p, hsa-miR-4514, hsa-miR-4524a-3p, hsa-miR-4524a-5p, hsa-miR-4524b-5p, hsa-miR-455-3p, hsa-miR-4635, hsa-miR-4651, hsa-miR-4664-5p, hsa-miR-4666a-5p, hsa-miR-4692, hsa-miR-4697-3p, hsa-miR-4728-5p, hsa-miR-4737, hsa-miR-4742-5p, hsa-miR-4747-5p, hsa-miR-4773,
hsa-miR-4789-5p, hsa-miR-4790-3p, hsa-miR-4796-3p, hsa-miR-485-5p, hsa-miR-490-3p, hsa-miR-494-3p, hsa-miR-497-5p, hsa-miR-5011-5p, hsa-miR-502-5p, hsa-miR-503-5p, hsa-miR-5089-3p, hsa-miR-510-3p, hsa-miR-5196-5p, hsa-miR-519d-3p, hsa-miR-526b-3p, hsa-miR-526b-5p, hsa-miR-545-5p, hsa-miR-548ah-5p, hsa-miR-548v, hsa-miR-5580-3p, hsa-miR-5583-3p, hsa-miR-5585-3p, hsa-miR-5700, hsa-miR-586, hsa-miR-590-3p,
hsa-miR-603, hsa-miR-608, hsa-miR-6131, hsa-miR-630, hsa-miR-646, hsa-miR-6507-5p, hsa-miR-665, hsa-miR-6715b-5p, hsa-miR-6737-5p, hsa-miR-6742-5p, hsa-miR-6747-5p, hsa-miR-6758-3p, hsa-miR-6768-5p, hsa-miR-6779-5p, hsa-miR-6780a-5p, hsa-miR-6785-5p, hsa-miR-6788-5p, hsa-miR-6799-5p, hsa-miR-6812-5p, hsa-miR-6819-5p, hsa-miR-6838-5p, hsa-miR-6871-5p, hsa-miR-6883-5p, hsa-miR-6884-5p, hsa-miR-7-1-3p,
hsa-miR-7-2-3p, hsa-miR-7106-5p, hsa-miR-7851-3p, hsa-miR-7977, hsa-miR-802, hsa-miR-8485, hsa-miR-877-5p, hsa-miR-887-5p, hsa-miR-889-3p, hsa-miR-890, hsa-miR-9-3p, hsa-miR-92a-2-5p, hsa-miR-92a-3p, hsa-miR-92b-3p, hsa-miR-93-5p, hsa-miR-935, hsa-miR-95-5p
